# Stat2 (signal transducer and activator of transcription 2)

Organism: Mus musculus
Source: ChIP-Atlas target genes
Method: ChIP-seq peaks within 1 kb of the transcription start site, averaged over public experiments; at most 1,000 genes are listed

Genes ranked by mean peak score (999):
Irf9, Bst2, Rtp4, Stat2, Ifi27, Oasl2, Ogfr, Irgm1, Oas1c, Oas1b, Irgm2, Trim30a, Trim12c, Tmem184b, Trim34a, Shisa5, Adar, Mrpl30, Mitd1, Igtp, Oas2, Xaf1, Oas1a, Tor3a, Oas3,
Trim25, Trim30d, Dtx3l, Zc3hav1, Zbp1, Parp9, Usp18, Oasl1, Tgtp2, Cmpk2, Gm12250, Ifi35, Ranbp2, Ddx60, Gbp7, Clec2d, Ifit3b, Cmtr1, Ifi204, Sppl2a, H2-T24, Trim5, Ifi211, Ifi47, Parp11,
Ifit3, Parp10, Gbp3, Pml, Parp12, Ifih1, Pnp, Tor1aip1, Samd9l, Ifit1bl2, Ifit1, Slfn8, Gvin1, Gvin2, Irf7, Cox18, Trim12a, Oas1g, Phf11d, BC147527, Tap1, Psmb9, Chmp4b, Gbp6, Ifi206,
Tent4a, Tdrd7, Ascc3, Mx2, Nampt, Tmem140, Casp8, B2m, Isg15, Asmt, Gm12185, Nmi, Daxx, Ifi213, Ifitm3, Sp100, Trim56, Mx1, Eif2ak2, Arid5a, Tmem219, Klf11, Elmod2, Rsad2, Txnip,
Ifi207, Dhx58, Ifi208, Gm5431, Ankfy1, Ubr4, Dcp2, Zcwpw2, Azi2, Parp14, Xrn2, Nup133, Ccl12, Lgals3bp, Slc35e1, Tapbp, Ncbp2, Ncbp2as2, Ifi205, Spty2d1, Ifi203, Uba7, Ifi44, BC003965, Trim26,
Klhdc4, Nol10, Slfn5, Lgals9, Samhd1, Mndal, Cd274, Cutc, Cox15, Cd40, Sspn, Iigp1c, Smu1, Zup1, Fcgr4, Gtf2h3, Eif2b1, Snx2, Helz2, Dynlt2a2, Dynlt2a3, Nup214, C1qb, Tcte3, Psmb2,
Apol9a, Zfpl1, Cdca5, Apol9b, P2ry14, 9930111J21Rik2, Ermard, Mpeg1, Lrrc51, Klf10, Ermardl1, Dclre1c, Ermardl2, Nsd3, Ino80, Art3, Wdr74, Il18bp, Mov10, Pcid2, Cul4a, Tgtp1, Gle1, Isg20, Serpina3g,
Serpina3f, Utp3, 9930111J21Rik1, Irf2, Anxa2r1, Rps29, Gbp9, Phf11b, Ube4a, Epn1, Phf11a, Srpra, Foxred1, Slfn9, Socs1, Pcgf5, Nup153, Epsti1, Gna13, Alpk1, Slc25a22, Trim30c, Stx16, Csnk1d, Cops8,
Vps54, Trim21, Med20, Gm20517, Bysl, Rmdn3, Apod, Gbp5, Arrdc4, Il18, Bco2, Tbc1d13, Mrpl44, Noc4l, Ddx51, Efhb, Trafd1, Caap1, Tomm6, Irf1, Arhgef7, Rnf166, Ctu2, Rnf139, Smim40,
Marchf5, Cpeb3, Secisbp2, Rigi, Lrp6, Zbtb17, Zcrb1, Pphln1, Tfip11, Actr2, Wdr25, Wars1, Fam53c, Bloc1s4, Csf1, Srp19, Rps21, Med6, Xrn1, Snrpc, Ppil4, Cgas, Rlf, Amdhd2, Tmem229b,
Etv6, Tmem203, Ndor1, Fyco1, Rpl9, Lias, Atp10a, Cdk11b, Tmco1, Haus5, Nono, Dnttip2, H2-T10, Or10aa1, Smndc1, Gar1, Bbc3, Sphk2, Dynlt2b, Rps20, Zdhhc3, Exosc7, Sf3b5, Batf2, Tmbim6,
Clptm1l, Pigg, Whr1, Dxo, H2-T22, Gm6034, Slc15a3, Sptlc1, Milr1, Nt5c3, Sh3bp2, Cenpe, Fancd2, Emc3, C87436, Lonp1, Catsperd, Fbxw2, Iigp1, Ddhd2, Sart3, Iscu, Rpl27, Itm2b, Emc7,
Tmem39a, Chmp5, Bag1, Arf4, Cwc25, Rpl18, Dusp28, Golga1, Herc6, Xpnpep3, St13, Tbp, Ncoa7, Phf7, Bap1, Xpo6, Rbck1, Psmb8, Idh3b, Plekha4, Crem, Shfl, Snrnp200, 1810024B03Rik, Scarb2,
Treml2, Fbxw8, Kctd5, Sde2, Ndufv1, Unc50, Ddx27, Coa5, Med7, Pgk1, Otud5, Treml6, Zpbp, Mtmr14, Rbm43, Snrpb, Mrpl12, Ppig, Tlr3, Ifi209, Sp110, Lims1, Calhm6, Rrp1b, Nelfa,
Ublcp1, Taf9, Rad17, Ak6, Ccdc50, Rtf2, Zc3h13, Arel1, Fbxw7, Lamp1, Brca2, Ppip5k2, Gin1, Wdr53, Meig1, Fbxo45, Mterf1a, Snf8, Sap30, Casp4, Srrd, Hps4, Mapkapk5, Tatdn3, Nsl1,
Rrp1, Wdr45b, Fcf1, Fnbp4, Tysnd1, Sbno2, Guf1, Ndufa10, Ube2j2, Nfx1, Gbp4, Ccnt1, Nras, C1qbp, Hells, Plaa, Tnfsf10, Mterf1b, Fbxl18, Cnpy3, H2-L, H2-D1, Eprs1, Aasdh, Lhx2,
Morf4l1, Tubgcp6, Mrm3, Glod4, Tent5a, Pnp2, Usp30, Esyt2, Trmt2a, Ranbp1, Psmd3, Pelp1, Trap1, Gbp2, Rps7, Pgap2, Nudt13, Kctd20, Ankle2, Amn1, Mrpl1, Trp53rkb, Dguok, Acad9, Mrpl21,
Ighmbp2, Eapp, Ppih, Rfc4, Ctss, Scrn3, Cirsr, Elf1, Pinx1, Wbp4, Sf3b3, Cog4, Dnajc30, Bud23, Hsp90aa1, Nol6, Nectin4, Ppm1k, D16Ertd472e, Anp32e, Arl6ip1, Gpam, Mfsd1, Anapc10, Abce1,
Ifi214, Zc3h18, Tbc1d22a, Brd10, Phb2, Emg1, 4931414P19Rik, Larp1, Cstf2t, Tsn, Gns, Rnps1, Znrd2, Prkrip1, Mdn1, Ssna1, Anapc2, Eif4a3, Ppwd1, Cenpk, Magoh, Wdr4, Csk, Ddx19b, Manbal,
Syvn1, Cdadc1, Nabp1, Fdxacb1, Cfap68, Nufip1, Gpalpp1, Psma6, Ube2g2, Fcgr1, Bdp1, Il6, Zfp560, Hsh2d, Ranbp6, Tor1aip2, Fam149b, Ecd, Dbnl, Ccdc25, Insig1, Cpsf1, Gtpbp10, Klhdc8b, Ccdc71,
Ndufs3, Kbtbd4, Utp15, Ankra2, Chmp1b, Rps3a1, H2-K1, Pfas, Faf1, Mgat1, Fez2, Cops7a, Uspl1, Cct4, Rgl2, Lmo2, Ppp4r3a, Supt4a, Tbc1d1, Zfp668, Zfp646, Tasor2, Atp1b3, Kmo, Slc39a13,
Trim65, Cd69, Atxn1l, Med23, Nub1, Dcp1a, Rab5a, Prkce, Atg16l1, Tbck, Aimp1, Thoc3, Taco1, Kif2c, Ybey, Mcm3ap, Katna1, Ormdl3, Slc18a1, Atp6v1b2, Irf5, Samd4, Hspe1, Hspd1, Mef2c,
Map3k7, Chlsn, Mrpl2, Klc4, Nat10, Psmf1, Tex14, Ssu72, Ddx49, Cope, Bms1, Endov, H2ac25, Whamm, Supv3l1, Calm1, Mecr, Timm44, Mcl1, Xab2, Pet100, Sting1, Cox7a2, Washc5, Nsmce2,
Wdr70, Cfap126, Ptk2, Pak1ip1, Erlin2, Tcirg1, Mul1, Dek, Ube2l3, Rrm1, Yipf2, Timm29, Poll, Eif4e2, Dpcd, Trappc14, Rfc1, Dus1l, Mcm10, Mrps18a, Hspa5, Lnpep, Aptx, Ap1g1, Pigv,
Tsnax, Smg8, Snx10, Man1b1, Nvl, F830016B08Rik, Mzt2, Otud6b, Pabir1, Clns1a, Exoc3, Trim14, Hjurp, A730008H23Rik, Rpl24, Mrpl20, Ubash3b, Bltp1, Aopep, Unk, Znfx1, Fem1c, Trmt44, Ppp2r1a, Senp2,
Crybg1, Mrpl4, Rin3, Tob1, Tbrg4, Polr3f, Dzank1, Rnf141, Zfp653, Wdr90, Med9, Pdcd1, Prkacb, Gpr155, Rpl13, Vps18, Arf6, Washc4, Psmg3, Tmem101, Larp4, Senp5, Naa40, Gan, Ddx5,
Psme1, Pi4k2a, Nek9, Ints12, Gstcd, Brox, Rbm39, Twf1, Dffb, Cep104, Ankrd17, Resf1, Tnrc6a, Hap1, Med27, Polr2k, Rpl29, Ttc4, Gtf2a2, Rpl17, Mettl25b, Isg20l2, Dnaja1, Skic2, Nelfe,
Trmt10c, Mettl4, Guk1, Exosc4, Tbk1, Krr1, Thumpd3, Psmg1, Soat2, Pacrgl, Triap1, Gatc, Dimt1, Mettl25, Ccdc59, Chid1, Cep95, Slc25a36, Pgd, Ncaph2, Lmf2, Lsm14a, Ubald2, Dnajb6, Rpl26,
Rpl23, Bacc1, Hsp90ab1, Atg5, Rbm34, Pfdn2, Nit1, Cxcl10, Ccnl2, Atxn7l1, Lrpprc, Snrpe, Pomp, Cnot1, Rfesd, Phf5a, Aco2, Polr1f, Rbm22, Tomm22, Cdk12, Pigq, Tti1, Rprd1b, Taf11,
Atp9b, Cdc16, Mlkl, Champ1, Magohb, Lgals8, Lrriq3, Fpgt, Dgkh, Rars1, Mrpl39, Zeb2, Zfand2a, Vamp3, Nolc1, Arb2a, Abt1, Tmem68, Tgs1, Ptcd2, Mrps27, BC005537, Rps19bp1, Timmdc1, Trmt61a,
Psmb10, Pdcd7, Ddx55, Tpr, Rnf20, Odr4, Rps8, Tmem59, Tceanc2, Lcp2, Rps14, Trp53rka, Coq8a, Epg5, Pigc, 4930558K02Rik, Ndufb1, Cpsf2, Slc2a6, Ap2b1, Rpl10a, Stk16, Glb1l, Spata32, Rfc3,
Tyw2, Chchd5, Cenpw, Cdkn1a, Vps33a, Pgghg, Sirt6, Ankrd24, Proser1, Nhlrc3, Nmnat1, Lzic, Hps5, Gtf2h1, Tfpt, Prpf31, Mrpl53, Ahcyl1, Elp1, Abitram, Fam227b, Dtwd1, Atf4, Myg1, Odad4,
Tank, Cst3, Vps11, Romo1, Nfs1, Rad51ap1, Ferry3, Srsf11, Lrrc40, Skic8, Dnajc24, Zkscan1, Klrk1, Atg7, Ccz1, Trmt5, Slc38a6, Stxbp3, F3, Prr3, Nlrp3, Gnl1, Sptan1, Msantd2, Klhl20,
Rmnd1, Dcph1, Cp, Aaas, Hint3, Gtf2b, Bloc1s5, Naca, Irf8, Khdrbs1, Stat1, Ndufa13, Tbl3, Farsa, Uqcrfs1, Ess2, Ociad1, Bod1, Tmem209, Ssmem1, Gm7609, Myd88, Rpl7a, Med22, Ccdc86,
Wdr27, 1600012H06Rik, Yae1d1, Saraf, Ifit1bl1, Dmap1, Nup155, Rbm42, Mtg1, Msh3, Dhfr, Taf7, Tmem100, Slirp, Sec24a, Nrp, Alkbh1, Dus4l, Cog5, Rps15, Abcf2, Mrpl3, Trnt1, Snrnp27, Uba2,
Thoc1, Drg2, Rps6, Zfp317, Tssk6, Nsfl1c, Ccng1, Usp20, BC005624, Ndufc2, Rps3, Gadd45b, Dnttip1, Serinc3, Wdr36, H2ac19, H2ac18, Tbccd1, Slc7a5, Dnajb11, Tfec, Ddx46, Twnk, Mrpl43, Smg7,
Rpl11, Emc4, Rnf7, Top3b, Isy1, Apobec1, Sav1, Srsf3, Hspa8, Tmem147, Cfb, Ficd, Cnot10, Dlst, Lrrc63, Lcp1, Cd2bp2, Pkn2, Ssr2, Anxa7, Dhx33, Maml2, Herc3, Ccdc6, Zfp513,
Polr2a, Pex3, Adat2, Chchd2, Rps2, U2af1, Denr, Nudcd3, Gtpbp4, Etnk1, Ier5, Hnrnpc, Tatdn1, Rpl31, Ppil3, Nif3l1, Ndufb9, Gtpbp2, Cdk10, H2bc6, Ssbp1, Cybb, Poli, Rer1, Morn1,
H3c15, H3c14, Pdap1, Bud31, Rpl36, Cltc, Slc35f5, Nme1, Rft1, Casp1, Ppp4c, Ctnnb1, Ing4, Txnl4b, Dhx38, Cysltr1, Tcf25, Tut7, Tep1, Rps10, A530064D06Rik, Mtmr9, Brms1, Ddx19a, Adrm1,
Zfp1, Ap1s3, Rpf1, Mterf4, Sp140, Eya3, Alkbh3, Nup42, Ca13, Srsf2, Mfsd11, Sdhaf3, Calm2, H3c6, Sf3a3, Mff, Kdm5a, Tent2, Mfn2, Pop4, C1d, Apobec3, Vma21, Ergic2
